Organism: Candida tropicalis MYA-3404
Source: Gene Ontology annotations
Aspect: cellular component
Evidence codes: IEA electronic annotation

Genes annotated directly (1):
- CTRG_05815: part of, IEA

GO term: TRAPP complex
A large complex that acts as a tethering factor involved in transporting vesicles from the ER through the Golgi to the plasma membrane. A TRAPP (transport protein particle) complex has a core set of proteins which are joined by specific subunits depending on the cellular component where a given TRAPP complex is active.
Identifier: GO:0030008
Synonyms: transport protein particle; transport protein particle complex
Parent terms: is a vesicle tethering complex; is a intracellular protein-containing complex
